Organism: Homo sapiens
Source: Rat Genome Database disease ontology annotations
Evidence codes: IAGP association of genotype and phenotype

Genes annotated directly (1):
- PADI3 (peptidyl arginine deiminase 3): IAGP from ClinVar; IAGP from OMIM; IAGP from ClinVar PMID:25741868

Disease: Uncombable Hair Syndrome 1
Characterized by silvery, blond, or straw-colored scalp hair that is dry, frizzy, and wiry, has a characteristic sheen, stands away from the scalp in multiple directions, and is impossible to comb. caused by homozygous or compound heterozygous mutation in the PADI3 gene on chromosome 1p36.
Identifier: DOID:9000619
Synonyms: UHS1
Parent terms: is a Uncombable Hair Syndrome
